# 19331821-SuppTable5

Organism: Homo sapiens
Source: Harmonizome dataset GeneSigDB Published Gene Signatures
Set type: PubMedID
Association: gene-PubMedID associations by PubMedID of publication reporting gene signature
Measurement: association by data aggregation

Genes (50):
- CHAC1 (ChaC glutathione specific gamma-glutamylcyclotransferase 1)
- CDKN1C (cyclin dependent kinase inhibitor 1C)
- XAF1 (XIAP associated factor 1)
- CA9 (carbonic anhydrase 9)
- IRF1 (interferon regulatory factor 1)
- HAS3 (hyaluronan synthase 3)
- RELN (reelin)
- ARRDC4 (arrestin domain containing 4)
- TAF7L (TATA-box binding protein associated factor 7 like)
- DPT (dermatopontin)
- N4BP2L2 (NEDD4 binding protein 2 like 2)
- CARD9 (caspase recruitment domain family member 9)
- SERPINB2 (serpin family B member 2)
- FAM167A (family with sequence similarity 167 member A)
- TXNIP (thioredoxin interacting protein)
- ADM2 (adrenomedullin 2)
- SLFN5 (schlafen family member 5)
- LDLRAD4 (low density lipoprotein receptor class A domain containing 4)
- STC2 (stanniocalcin 2)
- SLC2A5 (solute carrier family 2 member 5)
- JAM2 (junctional adhesion molecule 2)
- MYH11 (myosin heavy chain 11)
- SLC3A2 (solute carrier family 3 member 2)
- TRIB3 (tribbles pseudokinase 3)
- CHRDL2 (chordin like 2)
- FLYWCH1 (FLYWCH-type zinc finger 1)
- APLN (apelin)
- INHBB (inhibin subunit beta B)
- RGCC (regulator of cell cycle)
- DDIT3 (DNA damage inducible transcript 3)
- PAPPA (pappalysin 1)
- PCSK6 (proprotein convertase subtilisin/kexin type 6)
- LEP (leptin)
- SESN2 (sestrin 2)
- KIT (KIT proto-oncogene, receptor tyrosine kinase)
- PNCK (pregnancy up-regulated nonubiquitous CaM kinase)
- FGF11 (fibroblast growth factor 11)
- MT3 (metallothionein 3)
- CEBPG (CCAAT enhancer binding protein gamma)
- ZNF773 (zinc finger protein 773)
- NQO1 (NAD(P)H quinone dehydrogenase 1)
- RCAN1 (regulator of calcineurin 1)
- ULBP1 (UL16 binding protein 1)
- WNT2 (Wnt family member 2)
- COXFA4L2 (cytochrome c oxidase hypoxia associated subunit FA4L2)
- GPAT3 (glycerol-3-phosphate acyltransferase 3)
- JPH2 (junctophilin 2)
- DDIT4 (DNA damage inducible transcript 4)
- HMOX1 (heme oxygenase 1)
- GDF15 (growth differentiation factor 15)

Study: PMID:19331821
Link: http://genesigdb.org/genesigdb/signaturedetail.jsp?signatureId=19331821-SuppTable5
